Organism: Homo sapiens
Source: Enrichr library Tabula Sapiens
Set type: marker genes of a cell type
Resource: https://tabula-sapiens-portal.ds.czbiohub.org/

Genes (100):
RACK1 S100A6 RPS23 RPS19 GAPDH RPS9 RPL36 RPLP2 MT-ND4 RPL30 EEF1A1 RPS27 MT-CO2 RPL10A CEBPB MT-ND3 RPL41 RPL8 RPL18 RPL21 RPL26 PTMA RPL35 S100A11 MT-ATP6
MT-CO3 MT-CYB APOD RPL15 RPS18 ACTG1 RPS11 MT2A RPL29 H3-3B CD63 RPS2 RPL6 RPS16 RPL7A ANXA5 THBS2 FTL RPL13A RPL12 RPS28 TPT1 FTH1 UBA52 RPL23A
RPS7 CD59 RPL32 RPS24 FAU NACA HSP90AB1 RPL9 RPL35A MT-ND2 TMSB10 EIF1 RPL11 RPS8 MT-CO1 RPLP1 TUBA1B RPS15 SOD2 RPL5 COL6A2 B2M RPL14 VIM DCN
TNFAIP6 RPS6 RPS15A RPL28 RPS4X HSP90AA1 RPS3 RPL37A RPL19 RPS5 MMP3 CTSL RPL37 TIMP1 RPS3A RPS13 SERPINE1 RPLP0 CXCL8 RPS27A RPS14 RPL3 RPL39 RPL34 RPL18A

Set: Mammary-fibroblast Of Breast
